Organism: Mus musculus
Source: miEAA, miRBase Seed family mature

microRNAs (2):
- mmu-miR-12197-3p
- mmu-miR-7083-5p

microRNA set: CGGGGCU
